Gene set: zone
Species: Homo sapiens
Database: Harmonizome dataset GeneRIF Biological Term Annotations
Set type: biological term
Association: gene-biological term associations from literature-supported statements describing functions of genes
Measurement: association by literature curation

Genes (145):
VEGFA, TMPRSS2, RHOH, NPHP1, CXCL10, GAS2L3, MIR26B, GSTT1, COMT, NID2, PROM1, MCM8, HSPG2, TLR9, LRRK2, NR0B1, CD5, ACAN, BIRC3, IRF8, IGLV@, ALPP, IL12B, BHLHE40, IGH,
CSF3, PGR, MGMT, HIF1A, GSTP1, CDKN1A, GATA6, FOXP1, MECP2, PTEN, TBX21, MAPT, HDC, RELA, CEP162, SFRP4, FGF2, ESR1, NR5A1, TF, TRAF3IP2, TMEM231, GFAP, COL1A1, RTN4,
TP73, DAO, KLF2, AGT, PBK, FOXP3, RAC1, EZH2, CYP1A1, NES, SPN, SCG2, ST6GAL1, ADAMTS4, CCND1, GSK3B, CYP17A1, APP, JUN, CR2, ALOX15, FOS, MNDA, STX4, AQP4,
CYP11A1, PIM1, FGFR1, RAD50, PRG4, ITGAL, MMP14, MYC, MIR21, IGF1, NF1, TLN1, CD81, NAT1, PLK1, FRA6E, NBN, MRE11, JUND, CD40, F2R, TMEM237, AHSG, SPRY1, MCM7,
EGF, TRPV4, MALT1, PAX5, AICDA, TLR4, NFKB1, CTNNB1, MRAP, AMACR, TCL1A, CCN2, POMC, BLM, KLRK1, NR4A1, NOTCH2, MIR150, SSX2IP, IGF2, IL12A, SOX2, TREM1, TNFAIP3, GRM5,
EGFR, RIMS1, BCL6, GSTM1, GJA1, ECM1, JUNB, FCRL4, CEP290, CNTF, NID1, FMR1, IL10, ERG, B9D1, CNMD, IGKV@, PLSCR1, SOX9, BSN
